microRNA set: regulation of systemic arterial blood pressure (GO:0003073)
Species: Mus musculus
Database: miEAA, GO Annotations indirect mature

microRNAs (62):
- mmu-miR-362-3p
- mmu-miR-144-3p
- mmu-miR-16-1-3p
- mmu-miR-669e-5p
- mmu-miR-466q
- mmu-miR-1952
- mmu-miR-1894-5p
- mmu-miR-466f-3p
- mmu-miR-361-5p
- mmu-miR-466i-3p
- mmu-miR-3089-5p
- mmu-miR-8118
- mmu-miR-1983
- mmu-miR-1195
- mmu-miR-503-5p
- mmu-miR-222-3p
- mmu-miR-329-3p
- mmu-miR-331-5p
- mmu-miR-503-3p
- mmu-miR-709
- mmu-miR-466b-3p
- mmu-miR-150-5p
- mmu-miR-706
- mmu-miR-804
- mmu-miR-3074-1-3p
- mmu-miR-532-3p
- mmu-miR-137-3p
- mmu-miR-760-5p
- mmu-miR-455-3p
- mmu-miR-1928
- mmu-miR-672-3p
- mmu-miR-5135
- mmu-miR-24-3p
- mmu-miR-590-5p
- mmu-miR-1199-5p
- mmu-miR-221-3p
- mmu-miR-376c-3p
- mmu-miR-126a-5p
- mmu-miR-324-5p
- mmu-miR-3473c
- mmu-miR-10b-5p
- mmu-miR-7212-3p
- mmu-miR-298-5p
- mmu-miR-466p-3p
- mmu-miR-7b-5p
- mmu-miR-190a-5p
- mmu-miR-5127
- mmu-miR-19b-3p
- mmu-miR-339-5p
- mmu-miR-34b-5p
- mmu-miR-149-5p
- mmu-miR-21a-5p
- mmu-miR-669c-3p
- mmu-miR-467f
- mmu-miR-466c-3p
- mmu-miR-431-5p
- mmu-miR-10a-5p
- mmu-miR-412-3p
- mmu-miR-362-5p
- mmu-miR-665-3p
- mmu-miR-338-3p
- mmu-miR-758-3p
